Organism: Caenorhabditis elegans
Source: Alliance of Genome Resources disease annotations
Evidence codes: IEA electronic annotation

Associated genes (3):
- F56A8.9 (CAB39 protein): implicated via orthology, IEA based on CCDC134 (Hsa)
- nas-39 (Zinc metalloproteinase nas-39): implicated via orthology, IEA based on bmp1a (Dre)
- sma-4 (Dwarfin sma-4;MH2 domain-containing protein): implicated via orthology, IEA based on Smad4 (Mmu)

Further genes annotated to more specific terms (27):
anoh-1, bmy-1, crh-2, cyn-5, cyn-6, erd-2.1, erd-2.2, fkb-3, fkb-4, fkb-5, let-268, M04D5.1, ost-1, pdi-1, pdi-2, sec-24.1, sptf-1, srp-2, srp-6, srp-7, srp-8, suco-1, tent-5, tric-1B.1, tric-1B.2,
Y56A3A.2, Y73F8A.26

Disease: osteogenesis imperfecta
An osteochondrodysplasia that has material basis in a deficiency in type-I collagen which results in brittle bones and defective connective tissue.
Identifier: DOID:12347
Synonyms: brittle bone disease; Fragilitas Ossium; Lobstein's Disease; Lobstein's syndrome; Lobstein Disease; Lobsteins Disease
Parent terms: is a osteochondrodysplasia; is a collagen disease
Child terms with annotated genes: Bruck syndrome (1); Cole-Carpenter syndrome (4); osteogenesis imperfecta type 8 (1); osteogenesis imperfecta type 7 (1); osteogenesis imperfecta type 17 (1); osteogenesis imperfecta type 13 (1); osteogenesis imperfecta type 14 (2); osteogenesis imperfecta type 5 (1); osteogenesis imperfecta type 16 (1); osteogenesis imperfecta type 12 (1); osteogenesis imperfecta type 9 (2); osteogenesis imperfecta type 6 (4); osteogenesis imperfecta type 11 (3); gnathodiaphyseal dysplasia (1); osteogenesis imperfecta type 19 (1); osteogenesis imperfecta type 18 (1); osteogenesis imperfecta type 20 (1); osteogenesis imperfecta type 21 (2)
